microRNA set: mRNA transport
Species: Mus musculus
Database: miEAA, miRPathDB GO Biological process mature

microRNAs (6):
mmu-miR-16-5p mmu-miR-1946b mmu-miR-3080-3p mmu-miR-3092-3p mmu-miR-511-5p mmu-miR-532-5p
